MYO1E (Homo sapiens): relations recorded in MSigDB transcription factor motif sets

MYO1E has its expression controlled by E4F1; ETS2; FOXJ1; FOXN1; FOXO4; LMO2; MYOD1; SRF; TCF3; VDR; YY1; ZEB1.